Organism: Homo sapiens
Source: DisGeNET, curated associations
Class: Disease or Syndrome

Associated genes (4):
- SIX5 (SIX homeobox 5): score 0.70; CTD, GENOMICS_ENGLAND, UNIPROT; 2 papers
- EYA1 (EYA transcriptional coactivator and phosphatase 1): score 0.30; CTD; 1 papers
- SIX1 (SIX homeobox 1): score 0.30; CTD; 0 papers
- TFAP2A (transcription factor AP-2 alpha): score 0.30; CTD; 1 papers

Disease: Branchiootorenal Syndrome 2
UMLS: C1970479
